# negative regulation of bone mineralization (GO:0030502)

Organism: Mus musculus
Source: miEAA, GO Annotations mature

microRNAs (1):
- mmu-miR-208a-3p
